microRNA: mmu-miR-24-2-5p
Species: Mus musculus
Database: DIANA-TarBase v9

Targets supported by HITS-CLIP (51):
- Adh5 (alcohol dehydrogenase 5 (class III), chi polypeptide)
- Aldh4a1 (aldehyde dehydrogenase 4 family, member A1)
- Alpk3 (alpha-kinase 3)
- Ap2s1 (adaptor-related protein complex 2, sigma 1 subunit)
- Arid1a (AT-rich interaction domain 1A)
- Atp2a2 (ATPase, Ca++ transporting, cardiac muscle, slow twitch 2)
- Cnksr1 (connector enhancer of kinase suppressor of Ras 1)
- Cnot6l (CCR4-NOT transcription complex, subunit 6-like)
- Dcaf10 (DDB1 and CUL4 associated factor 10)
- Ddx3y (DEAD box helicase 3, Y-linked)
- Dnm2 (dynamin 2)
- Dst (dystonin)
- Egr1 (early growth response 1)
- Flnc (filamin C, gamma)
- Kif1c (kinesin family member 1C)
- Klhl41 (kelch-like 41)
- Laptm4a (lysosomal-associated protein transmembrane 4A)
- Lsm3 (LSM3 homolog, U6 small nuclear RNA and mRNA degradation associated)
- Map2k2 (mitogen-activated protein kinase kinase 2)
- Mat2b (methionine adenosyltransferase 2 non-catalytic beta subunit methionine)
- Me1 (malic enzyme 1, NADP(+)-dependent, cytosolic)
- Mmp15 (matrix metallopeptidase 15)
- Mtap (methylthioadenosine phosphorylase)
- Myo18a (myosin XVIIIA)
- Myorg (myogenesis regulating glycosidase (putative))
- Orc3 (origin recognition complex, subunit 3)
- Pa2g4 (proliferation-associated 2G4)
- Patl1 (protein associated with topoisomerase II homolog 1 (yeast))
- Pgap4 (post-GPI attachment to proteins GalNAc transferase 4)
- Pon2 (paraoxonase 2)
- Prkaa2 (protein kinase, AMP-activated, alpha 2 catalytic subunit)
- R3hdm2 (R3H domain containing 2)
- Rasal2 (RAS protein activator like 2)
- Rgs2 (regulator of G-protein signaling 2)
- Rhoq (ras homolog family member Q)
- Rxrb (retinoid X receptor beta)
- Secisbp2l (SECIS binding protein 2-like)
- Shank3 (SH3 and multiple ankyrin repeat domains 3)
- Smcr8 (Smith-Magenis syndrome chromosome region, candidate 8 homolog (human))
- Socs4 (suppressor of cytokine signaling 4)
- Spag9 (sperm associated antigen 9)
- Srsf2 (serine and arginine-rich splicing factor 2)
- Tbc1d4 (TBC1 domain family, member 4)
- Tmod1 (tropomodulin 1)
- Tmtc1 (transmembrane and tetratricopeptide repeat containing 1)
- Tns2 (tensin 2)
- Topors (topoisomerase I binding, arginine/serine-rich)
- Ubr5 (ubiquitin protein ligase E3 component n-recognin 5)
- Yap1 (yes-associated protein 1)
- Zfp110 (zinc finger protein 110)
- Zfx (zinc finger protein X-linked)
